GO term: 2-oxoglutarate metabolic process
Species: Rattus norvegicus
Database: Gene Ontology annotations
Description: The chemical reactions and pathways involving oxoglutarate, the dianion of 2-oxoglutaric acid. It is a key constituent of the TCA cycle and a key intermediate in amino-acid metabolism.
Identifier: GO:0006103
Synonyms: 2-ketoglutarate metabolic process; 2-ketoglutarate metabolism; 2-oxoglutarate metabolism; alpha-ketoglutarate metabolic process; alpha-ketoglutarate metabolism; alpha-oxoglutarate metabolic process
Parent terms: is a dicarboxylic acid metabolic process
Child terms with annotated genes: 2-oxoglutarate decarboxylation to succinyl-CoA (3)
Aspect: biological process
Evidence codes: IBA biological aspect of ancestor; IDA direct assay; IEA electronic annotation; ISO sequence orthology; ISS sequence or structural similarity

Genes annotated directly (10):
- Col6a1 (collagen type VI alpha 1 chain): acts upstream of or within, ISO
- Dld (dihydrolipoamide dehydrogenase): involved in, IDA PMID:3571202; IBA
- Dlst (dihydrolipoamide S-succinyltransferase): involved in, IDA PMID:3571202; IEA; ISO
- Got1 (glutamic-oxaloacetic transaminase 1): involved in, ISS
- Got2 (glutamic-oxaloacetic transaminase 2): involved in, ISS
- Gpt2 (glutamic--pyruvic transaminase 2): involved in, ISO
- Idh1 (isocitrate dehydrogenase (NADP(+)) 1): involved in, IDA PMID:16489927; ISS; IEA; ISO
- Idh2 (isocitrate dehydrogenase (NADP(+)) 2): involved in, ISS
- Ogdh (oxoglutarate dehydrogenase): involved in, IDA PMID:3571202; IEA; ISO
- Ogdhl (oxoglutarate dehydrogenase L): involved in, IDA PMID:18783430; IEA

Genes annotated directly: involved in, IEA; ISO (4):
- Kgd4 (alpha-ketoglutarate dehydrogenase subunit 4)
- L2hgdh (L-2-hydroxyglutarate dehydrogenase)
- Phyh (phytanoyl-CoA 2-hydroxylase)
- Tat (tyrosine aminotransferase)
